# ETV2 (ETS variant transcription factor 2)

Organism: Homo sapiens
Source: ChEA3, GTEx co-expression library
Content: the 300 genes whose expression follows the factor's most closely across GTEx samples

Co-expressed genes (300):
ACTL10, LRRC74A, H1-7, C16orf90, CCDC116, RNF151, CCDC182, IQCF3, TMEM239, UBL4B, LYZL4, FNDC11, IRGC, DRICH1, FBXO24, SMG7-AS1, ACTRT2, OAZ3, CIMIP2A, TEX38, BPIFA3, SPACA3, TMEM210, SPACA4, STPG3,
LINC01095, TMEM270, SPEM1, ACTL9, DNAJB8, NUPR2, CSMD2-AS1, TBATA, TSKS, SUN5, CFAP97D1, BANF2, ACTL7B, CDIPTOSP, ISG20L2, PROCA1, CIMIP4, FAM221B, MISFA, ERICH2, IZUMO2, LINC00927, TEX53, SPATA42, TBC1D21,
TMCO2, IQCF1, LEMD1, TULP2, CALR3, CPA5, PHACTR2-AS1, C20orf141, GOLGA2P9, ZNRF4, C8orf74, PCSK4, LYZL2, CCDC185, TEX46, GARIN1B, FAM217A, SLFNL1, SPATA19, TSPAN16, RFPL3S, SPATA3-AS1, SPACA1, TEX51, TBC1D28,
WBP2NL, ACTL7A, CFAP100-DT, CNBD2, SPACA7, SMKR1, ODF2, SPATA32, GTSF1L, SPMAP2, RGSL1, LINC02583, DNAJC5B, SRRM5, GARIN5A, TEKT3, GGN, CCDC196, TSACC, CCDC27, PFN4, GSG1, HMGB4, C16orf82, LINC02901,
CCDC70, GAPDHS, KLHL10, C10orf62, CHCT1, ABHD1, LINC01471, ZC3H11D, OR2H1, TXNDC2, ZBTB20-AS1, YBX2, CCDC87, SPATA33, SAXO5, SMCP, TTLL10, NUTM1, FANCD2OS, CBY2, DDI1, LYZL1, SPATA46, GARIN5B, C12orf42,
LINC01191, RPL10L, ODF1, TPPP2, FNDC8, FTMT, NT5C1B, ROPN1, COX8C, CATSPERZ, SPATA12, FAM186B, SPATA31D3, LEF1-AS1, RUVBL2, TTLL8, LRRC18, MARCHF10, SCP2D1, ACTRT3, PCYT2, TNP1, FSCN3, CFAP184, IQCF2,
DSCR8, DAB1-AS1, C11orf65, PDCL2, LINC00616, TEKT5, C1orf56, RNF148, CLPB, ALKBH7, ACRV1, PRR30, ACRBP, SPATA3, MACROD2-AS1, C5orf52, BOD1L2, SYCE3, ANKMY1, LINC01304, SPEM2, FREY1, CST13P, FIMP1, EFCAB6,
MMEL1, GALNTL5, SPPL2C, SPATA31D1, LINC00658, CMTM2, CASC16, PRSS54, TEX35, RNF133, TSGA13, CRISP2, CABYR, DSCR9, IZUMO4, PCAT6, SUN3, MEX3D, C3orf22, PAOX, EQTN, CATSPER4, LINC00851, TCP11, C16orf95,
BTG4, RBAKDN, CCDC63, FAM187B, CCER1, RBMXL2, C9orf43, CCT8L2, C16orf96, PRKACG, SPATA31F1, SPATA31G1, MORN3, PMFBP1, SPMIP5, SEPTIN12, LARGE-AS1, PRSS37, TTLL13, DYNLRB2, CEP295NL, PHKG2, GABRG3-AS1, PRR22, SPZ1,
CCDC54, ADAM29, GTSF1, SOX30, SAXO1, PGK2, FAM229A, ADIG, PHF7, CCDC89, UBQLN3, PRRX2-AS1, TPD52L3, PWRN2, TEKTL1, VRK3, DBIL5P, SRRM2-AS1, IGSF11-AS1, TMEM191C, TEX44, KIF2C, LINC00347, LRRC36, ERICH6,
LINC03156, LINC00454, FAM230I, RPL39L, RIBC2, LELP1, SPMIP3, PPM1G, CATSPERG, ZFAND4, BRWD1-AS2, ROPN1L, ROPN1B, DEUP1, HSF2BP, IL13, PLCZ1, UBE2U, DRC10, TBL2, CCIN, SPATA24, LINC01350, SPATA31J1, KIF2B,
GARIN3, CCDC42, IRAG1-AS1, PRSS55, TRIML1, ASB17, RSPH6A, CSE1L-DT, PRM1, ACSBG2, HDGFL1, RNASE11, TIMD4, FER1L5, LINC02492, AXDND1, NRAV, GK2, DUSP15, C9orf153, CATSPERD, MIR663AHG, ADAD1, SPINK2, MAEL
